Organism: Homo sapiens
Source: Enrichr library Rare Diseases AutoRIF ARCHS4 Predictions
Set type: genes associated with a disease
Resource: https://amp.pharm.mssm.edu/geneshot/

Genes (200):
INTS1, IGF2R, SPHK1, UPF1, MAN2B1, SLC39A7, MGAT4B, SCAF1, HDLBP, TMEM63B, AKT1, GALNT2, NFKB2, GATAD2A, ERF, ANO6, NOTCH2, ZSWIM8, ANKRD52, CLPTM1, TTYH3, CDC42BPB, CNOT12, AP3D1, CTNNA1,
GRN, PLXNB2, REXO1, ATXN2L, CARM1, PTPN23, SRCAP, TFE3, DHX38, SZRD1, PHRF1, TMEM259, TMEM214, PLCB3, CTNND1, TGOLN2, SDF4, SBF1, ABCD1, LASP1, ACTN1, LRRC59, NIBAN2, FLNA, NFE2L1,
TMBIM1, SYMPK, CHMP4B, SCRIB, CLCN7, SRRM2, HELZ2, FBRS, PNPLA6, ATRN, MOGS, NECTIN2, DNM2, NOMO1, SPSB1, NOP9, NDST1, HTT, MAPKAPK2, FOSL2, TBC1D2B, UBR4, SUPT6H, KDM5C, MMP14,
PRKCSH, SURF4, IL13RA1, PTBP1, SRC, GANAB, PPP6R1, ACIN1, MGAT1, SLC4A2, NUCB1, PRPF8, TNS3, BAG6, DVL3, RAB5C, TMEM127, AKT1S1, TPM4, HUWE1, TJP2, ARHGEF11, BLTP2, RAB35, NACC1,
TRIP12, WDR81, WDR1, CLUH, SEC16A, NPLOC4, ZDHHC5, CENPB, U2AF2, MICALL1, SLC12A4, PXDC1, MINK1, ARFGAP1, ITPKC, TRIM25, ITGB5, GCN1, GBF1, RUSF1, LRP5, ABL1, RAPGEF1, SNX9, SMG5,
SEC61A1, TICAM1, VAV2, FURIN, RAD23B, UBE2Z, LSS, GAA, P4HB, RP11-958N24.1, SLC38A10, NAGLU, SH3PXD2A, SBNO2, MYO1C, LAMB2, APH1A, TLN1, GPR107, PFKFB3, NCOR2, LRP1, ABCC1, TAOK2, PCNX3,
CAPN1, GRINA, CALR, GAK, BCL9L, INPPL1, KHNYN, MVP, TBC1D9B, OGFR, ARHGEF2, TPCN1, TRAPPC10, CMTR1, SEPTIN9, DOT1L, PIEZO1, LRP10, ZC3H7B, MYH9, INF2, MYO9B, TRRAP, FLII, ISY1-RAB43,
PLEKHM2, TRIP10, PRRC2A, RRBP1, MYO1E, ACTN4, KDM2A, ANAPC2, EIF4G1, PACSIN2, CAPNS1, PPARD, TM9SF4, ZC3H12A, CYFIP1, CERS2, HNRNPUL1, CHPF2, BCL3, TNIP1, H6PD, LAMP1, DLST, SNX33, FAM120A

Gene set: Opthalmomandibulomelic dysplasia
